Organism: Danio rerio
Source: Gene Ontology annotations
Aspect: molecular function
Evidence codes: IEA electronic annotation

Genes annotated directly (1):
- atp5mf (ATP synthase membrane subunit f): enables, IEA

GO term: adenosine-tetraphosphatase activity
Catalysis of the reaction: adenosine 5'-tetraphosphate + H2O = phosphate + ATP + H+.
Identifier: GO:0047624
Parent terms: is a pyrophosphatase activity
